# MP:0002490 abnormal immunoglobulin level

Organism: Mus musculus
Source: Enrichr library MGI Mammalian Phenotype 2017
Set type: genes associated with a phenotype

Genes (50):
- APOBEC3B
- Avpr1a (arginine vasopressin receptor 1A)
- Cd22 (CD22 antigen)
- Cd40 (CD40 antigen)
- Cd79a (CD79A antigen (immunoglobulin-associated alpha))
- Cd80 (CD80 antigen)
- Chrnb2 (cholinergic receptor nicotinic beta 2 subunit)
- Ciita (class II transactivator)
- Esr1 (estrogen receptor 1 (alpha))
- Fas (Fas cell surface death receptor)
- Fcer1g (Fc receptor, IgE, high affinity I, gamma polypeptide)
- Fus (fused in sarcoma)
- GGTA1P
- HLA-DQB1
- Hr (Hr, lysine demethylase and nuclear receptor corepressor)
- Icosl (icos ligand)
- Ifnar1 (interferon (alpha and beta) receptor 1)
- Ifng (interferon gamma)
- Ifngr1 (interferon gamma receptor 1)
- Igh-J (immunoglobulin heavy chain, joining region)
- Igha (immunoglobulin heavy constant alpha)
- Igkc (immunoglobulin kappa constant)
- Il21r (interleukin 21 receptor)
- Il2rg (interleukin 2 receptor, gamma chain)
- Il6st (interleukin 6 signal transducer)
- Irf1 (interferon regulatory factor 1)
- Lat (linker for activation of T cells)
- Lck (lck proto-oncogene, Src family tyrosine kinase)
- Ly6a (lymphocyte antigen 6 family member A)
- Nfat5 (nuclear factor of activated T cells 5)
- Nfatc1 (nuclear factor of activated T cells, cytoplasmic, calcineurin dependent 1)
- Nfkb2 (nuclear factor of kappa light polypeptide gene enhancer in B cells 2, p49/p100)
- Npy1r (neuropeptide Y receptor Y1)
- Pdcd1 (programmed cell death 1)
- Pitx3 (paired-like homeodomain transcription factor 3)
- Prkcd (protein kinase C, delta)
- Ptpn6 (protein tyrosine phosphatase, non-receptor type 6)
- Rag1 (recombination activating 1)
- Rasgrp1 (RAS guanyl releasing protein 1)
- Relb (Relb proto-oncogene, NFKB subunit)
- Riox2 (ribosomal oxygenase 2)
- Sema4d (sema domain, immunoglobulin domain (Ig), transmembrane domain (TM) and short cytoplasmic domain, (semaphorin) 4D)
- Siae (sialic acid acetylesterase)
- Sppl2a (signal peptide peptidase like 2A)
- Stat6 (signal transducer and activator of transcription 6)
- Tbx21 (T-box 21)
- Tnfrsf11b (tumor necrosis factor receptor superfamily, member 11b (osteoprotegerin))
- Tnfrsf13b (tumor necrosis factor receptor superfamily, member 13b)
- Tnfrsf9 (tumor necrosis factor receptor superfamily, member 9)
- Tslp (thymic stromal lymphopoietin)
